Disease: hypoparathyroidism-retardation-dysmorphism syndrome
Species: Danio rerio
Database: Alliance of Genome Resources disease annotations
Description: A syndrome characterized by permanent parathyroid hormone (PTH) deficiency, hypocalcemia, hyperphosphatemia, facial anomalies, and psychomotor retardation that has material basis in homozygous or compound heterozygous mutation in the TBCE gene on chromosome 1q42.3.
Identifier: DOID:0060348
Synonyms: congenital hypoparathyroidism associated with dysmorphism, growth retardation, and developmental delay; HRDS; HRD syndrome; Hypoparathyroidism with short stature, mental retardation, and seizures; Sanjad-Sakati syndrome
Parent terms: is a autosomal recessive disease; is a intellectual disability; is a hypoparathyroidism; is a visual epilepsy; is a syndrome; is a osteochondrodysplasia; is a Growth Disorders; is a Multiple Abnormalities
Evidence codes: IEA electronic annotation; TAS traceable author statement

Associated genes (2):
- gata3 (GATA binding protein 3): implicated, TAS (b1075) PMID:23720234
- tbce (tubulin folding cofactor E): implicated via orthology, IEA based on TBCE (Hsa), Tbce (Dme)
